Regulation of the apoptosome activity
Rattus norvegicus, Reactome, Enrichment Map gene sets

Identifier: 10186665
Note: members projected from human orthologs

Genes (11):
- Apaf1 (apoptotic peptidase activating factor 1)
- Apip (APAF1 interacting protein)
- Aven (apoptosis and caspase activation inhibitor)
- Casp9 (caspase 9)
- Cycs (cytochrome c, somatic)
- Cycsl2 (cytochrome c, somatic like 2)
- Cycsl3 (cytochrome c, somatic like 3)
- Diablol1 (diablo, IAP-binding mitochondrial protein like 1)
- Mapk1 (mitogen activated protein kinase 1)
- Mapk3 (mitogen activated protein kinase 3)
- Xiap (X-linked inhibitor of apoptosis)
